GO term: negative regulation of CD8-positive, alpha-beta T cell differentiation
Species: Gallus gallus
Database: Gene Ontology annotations
Description: Any process that stops, prevents, or reduces the rate of CD8-positive, alpha-beta T cell differentiation.
Identifier: GO:0043377
Synonyms: down regulation of CD8-positive, alpha-beta T cell differentiation; down-regulation of CD8-positive, alpha-beta T cell differentiation; downregulation of CD8-positive, alpha-beta T cell differentiation; negative regulation of CD8-positive T lymphocyte differentiation; negative regulation of CD8-positive T-cell differentiation; negative regulation of CD8-positive T-lymphocyte differentiation
Parent terms: is a regulation of CD8-positive, alpha-beta T cell differentiation; is a negative regulation of alpha-beta T cell differentiation; is a negative regulation of CD8-positive, alpha-beta T cell activation
Regulates: negatively regulates CD8-positive, alpha-beta T cell differentiation
Aspect: biological process
Evidence codes: IEA electronic annotation

Genes annotated directly (1):
- ZBTB7B (zinc finger and BTB domain containing 7B): involved in, IEA
